Organism: Saccharomyces cerevisiae S288C
Source: Gene Ontology annotations
Aspect: biological process
Evidence codes: IBA biological aspect of ancestor

Genes annotated directly (1):
- IDI1 (isopentenyl-diphosphate delta-isomerase IDI1): involved in, IBA

Further genes annotated to more specific terms (3):
ERG12, MVD1, ERG8

GO term: isopentenyl diphosphate biosynthetic process
The chemical reactions and pathways resulting in the formation of isopentenyl diphosphate, an isomer of dimethylallyl diphosphate and the key precursor of all isoprenoids.
Identifier: GO:0009240
Synonyms: IPP biosynthesis; IPP biosynthetic process; isopentenyl diphosphate anabolism; isopentenyl diphosphate biosynthesis; isopentenyl diphosphate formation; isopentenyl diphosphate synthesis
Parent terms: is a phospholipid biosynthetic process; is a isopentenyl diphosphate metabolic process; part of isoprenoid biosynthetic process
Child terms with annotated genes: isopentenyl diphosphate biosynthetic process, mevalonate pathway (3)
